# ELF3 (E74 like ETS transcription factor 3)

Organism: Homo sapiens
Source: ChEA3 tissue library, heart
Content: genes co-expressed with the factor in samples of this tissue

Co-expressed genes (300):
TJP3 ESPN CKMT1B GRPR IDO1 GRTP1 MT1H BICDL2 PRSS8 HSD11B2 TTYH1 RPL13P12 SMPDL3B UNC13A NANOGP1 RIMS4 MT1F CKMT1A FCHO1 TUBBP5 SH3BP1 GRB7 MT1G SCG3 RHOV
TUBB8 TSGA10IP NOB1 B3GNT7 CRYBG2 GRAMD1A RP11-240B13.2 VENTX TUBB8P7 CARHSP1 PTMA ZNF296 RP13-608F4.5 ASMTL POU5F1 ECEL1 CKS1B A2ML1 CBLC SPINT1 CRB3 CLDN3 PALM3 LLNLF-173C4.1 KLK13
MMP25 UTF1 CDH1 MAPK8IP1 ENHO RTP1 FBXL16 RP11-423H2.1 EPHA1 LARGE2 RASAL1 SMIM10L2A CCDC86 FOXD3 MT1X NME1-NME2 KLK8 CALCB RECQL4 CPNE9 CARMIL2 OIP5 HTR2C TERT XKR7
CLN8 OVOL1 KREMEN2 TUBA1C UPK1A RNF26 RP11-465B22.3 KRTCAP3 CHST4 NANOGP8 SEPHS1 KCNQ2 ARHGEF19 MMP24 ETV4 POU5F1P3 RP3-337H4.6 CD164L2 ATG9B NANOGP2 CR1L APOBEC3B VSTM2B DDIT4 GAL3ST1
LHFPL4 HLA-DPB2 TCL1B MATK AC104131.1 RELT MACC1 NLRP2 TMEM132D TMEM125 CLDN7 CRIPTO3 FAM86JP CLDN6 HMGA1P1 B3GALT5 FBXO2 DPEP3 UNC5A CR2 SNTG2 VSIG10 GRIK5 SYT6 HAUS4
MAD2L2 FKBP4 ADGRG5 DPPA2 SLC44A3-AS1 ZDHHC22 EPHX3 RTN4R PPP1R35 PRR35 TM4SF19 FA2H DNMT3L CYP2S1 SLC37A4 GJB3 ALPG HNRNPA1P15 LMNTD2 RTBDN KDF1 HDAC3 GUCA1A MROH3P SMIM24
FTH1P16 ORAI1 SYNE4 CENPV CTD-2545M3.6 LSR MRPS2 GFER RIPK4 EFNA3 RP11-215P8.1 SYP NRN1L MFSD6L C1QL2 C19orf84 MAL2 FAM157A EBPL SUSD3 C1orf94 ELMO3 TMEM191A PHKG2 GABRQ
PLA2G3 TPTEP1 DRD4 AP1M2 ST14 CILP2 MANEAL FAM131B LEFTY1 UBE2SP2 CALB1 SEMA6A POLR1H EMC9 KIF2C FSTL4 NMU DUS2 ANKRD24 MYG1 RNF126 NEFL PCBP1 CD19 GALNT3
RP11-296A18.5 AGAP7P PMAIP1 GNG4 GLDC PIPOX KCTD14 CTD-2574D22.6 SLC25A29 PRKCG TMEM265 FOXH1 POU5F1P4 UBE2Q2P6 CTD-2537I9.19 SAPCD2 HRH3 FGF19 RPS6KA1 RBM47 CTD-2311M21.2 AP000304.12 GDAP1L1 SLC6A17 FAM86B3P
GCSHP5 PNPLA5 RNF2P1 EXOC3L2 CA7 BRSK2 GLS2 SNCB HTR3A MMP9 ANKRD18CP KCNG3 BEAN1 AC007326.1 CHGA FGF4 GPN1 ZNRF2P1 CRABP1 DENND1C HAUS5 ISL2 CARMIL3 FAM86B1 HSPA14
GET1P1 FGF11 IFITM1 TRMT1 ZNF589 TOMM40 CCDC92B ZNRF1 CARD11 POU3F1 FAM220CP BAHD1 GUSB MTA1 LYPD3 RCL1 LMTK3 TCERG1L JPH4 RCC2 SALL2 BMS1 OR2A20P CAPG KIF5A
ASRGL1 CFAP95 ABHD12B CNMD FAAH2 CEBPZ MAZ RPP38 SUV39H1 MAP7 LRRC37A11P DGCR5 ZSCAN10 PADI3 PRR5-ARHGAP8 KNOP1 SOX2 RPLP0P6 CROCC CDK3 CRYGEP DTNB SOX15 FAM86C1P PKP3
